Curated gene-disease associations, Comparative Toxicogenomics Database
Organism: Homo sapiens

COMBINED OXIDATIVE PHOSPHORYLATION DEFICIENCY 21: TARS2 (OMIM 615918)
COMBINED OXIDATIVE PHOSPHORYLATION DEFICIENCY 22: ATP5F1A (OMIM 616045)
COMBINED OXIDATIVE PHOSPHORYLATION DEFICIENCY 23: GTPBP3 (OMIM 616198)
COMBINED OXIDATIVE PHOSPHORYLATION DEFICIENCY 24: NARS2 (OMIM 616239)
COMBINED OXIDATIVE PHOSPHORYLATION DEFICIENCY 25: MARS2 (OMIM 616430)
COMBINED OXIDATIVE PHOSPHORYLATION DEFICIENCY 27: CARS2 (OMIM 616672)
COMBINED OXIDATIVE PHOSPHORYLATION DEFICIENCY 28: SLC25A26 (OMIM 616794)
COMBINED OXIDATIVE PHOSPHORYLATION DEFICIENCY 29: TXN2 (OMIM 616811)
COMBINED OXIDATIVE PHOSPHORYLATION DEFICIENCY 30: TRMT10C (OMIM 616974)
COMBINED OXIDATIVE PHOSPHORYLATION DEFICIENCY 31: MIPEP (OMIM 617228)
COMBINED OXIDATIVE PHOSPHORYLATION DEFICIENCY 6: AIFM1 (OMIM 300816)
COMBINED OXIDATIVE PHOSPHORYLATION DEFICIENCY 7: MTRFR (OMIM 613559)
COMBINED OXIDATIVE PHOSPHORYLATION DEFICIENCY 8: AARS2 (OMIM 614096)
COMBINED OXIDATIVE PHOSPHORYLATION DEFICIENCY 9: MRPL3 (OMIM 614582)
COMPLEMENT COMPONENT 2 DEFICIENCY: C2 (OMIM 217000)
COMPLEMENT COMPONENT 8 DEFICIENCY, TYPE I: C8A (OMIM 613790)
COMPLEMENT COMPONENT 8 DEFICIENCY, TYPE II: C8B (OMIM 613789)
COMPLEMENT FACTOR B DEFICIENCY: CFB (OMIM 615561)
CONE-ROD DYSTROPHY 15: CDHR1 (OMIM 613660)
CONE-ROD DYSTROPHY 16: CFAP418 (OMIM 614500)
CONE-ROD DYSTROPHY 18: RAB28 (OMIM 615374)
CONE-ROD DYSTROPHY 19: TTLL5 (OMIM 615860)
CONE-ROD DYSTROPHY 2: CRX (OMIM 120970)
CONE-ROD DYSTROPHY 20: POC1B (OMIM 615973)
CONE-ROD DYSTROPHY 21: DRAM2 (OMIM 616502)
CONE-ROD DYSTROPHY 9: ADAM9 (OMIM 612775)
CONE-ROD DYSTROPHY AND HEARING LOSS 1: CEP78 (OMIM 617236)
CONE-ROD DYSTROPHY, X-LINKED, 1: RPGR (OMIM 304020)
CONE-ROD SYNAPTIC DISORDER, CONGENITAL NONPROGRESSIVE: CABP4 (OMIM 610427)
CONGENITAL CONTRACTURES OF THE LIMBS AND FACE, HYPOTONIA, AND DEVELOPMENTAL DELAY: NALCN (OMIM 616266)
CONGENITAL DISORDER OF DEGLYCOSYLATION 1: NGLY1 (OMIM 615273)
CONGENITAL DISORDER OF GLYCOSYLATION, TYPE IIi: COG5 (OMIM 613612)
CONGENITAL DISORDER OF GLYCOSYLATION, TYPE IIj: COG4 (OMIM 613489)
CONGENITAL DISORDER OF GLYCOSYLATION, TYPE IIk: TMEM165 (OMIM 614727)
CONGENITAL DISORDER OF GLYCOSYLATION, TYPE IIl: COG6 (OMIM 614576)
CONGENITAL DISORDER OF GLYCOSYLATION, TYPE IIm: SLC35A2 (OMIM 300896)
CONGENITAL DISORDER OF GLYCOSYLATION, TYPE IIn: SLC39A8 (OMIM 616721)
CONGENITAL DISORDER OF GLYCOSYLATION, TYPE IIo: VMA22 (OMIM 616828)
CONGENITAL DISORDER OF GLYCOSYLATION, TYPE IIp: VMA12 (OMIM 616829)
CONGENITAL DISORDER OF GLYCOSYLATION, TYPE IIq: COG2 (OMIM 617395)
